Organism: Mus musculus
Source: miEAA, GO Annotations indirect mature

microRNAs (11):
- mmu-miR-17-5p
- mmu-miR-181a-5p
- mmu-miR-190a-5p
- mmu-miR-21a-3p
- mmu-miR-30e-5p
- mmu-miR-324-3p
- mmu-miR-335-3p
- mmu-miR-362-5p
- mmu-miR-7a-1-3p
- mmu-miR-7a-2-3p
- mmu-miR-9-5p

microRNA set: negative regulation of serotonin uptake (GO:0051612)
